Organism: Canis lupus familiaris
Source: Gene Ontology annotations
Aspect: biological process
Evidence codes: IBA biological aspect of ancestor; IEA electronic annotation

Genes annotated directly (3):
- GABRB3 (gamma-aminobutyric acid type A receptor subunit beta3): involved in, IEA
- INSYN1 (inhibitory synaptic factor 1): involved in, IBA; IEA
- INSYN2A (inhibitory synaptic factor 2A): involved in, IBA; IEA

GO term: inhibitory postsynaptic potential
A process that causes a temporary decrease in postsynaptic membrane potential due to the flow of negatively charged ions into the postsynaptic cell. The flow of ions that causes an IPSP is an inhibitory postsynaptic current (IPSC) and makes it more difficult for the neuron to fire an action potential.
Identifier: GO:0060080
Synonyms: regulation of inhibitory post-synaptic membrane potential
Parent terms: is a regulation of postsynaptic membrane potential; part of chemical synaptic transmission, postsynaptic
